Organism: Caenorhabditis elegans
Source: Gene Ontology annotations
Aspect: molecular function
Evidence codes: IDA direct assay; ISS sequence or structural similarity

Genes annotated directly (2):
- mtl-2 (Metallothionein-2): enables, IDA PMID:20553489
- mtl-1 (Metallothionein-1): enables, IDA PMID:20553489; ISS

GO term: cadmium ion binding
Binding to a cadmium ion (Cd).
Identifier: GO:0046870
Synonyms: cadmium binding; Cd ion binding
Parent terms: is a transition metal ion binding
